# Coffin-Siris syndrome 12

Organism: Drosophila melanogaster
Source: Alliance of Genome Resources disease annotations
Evidence codes: IEA electronic annotation

A Coffin-Siris syndrome characterized by global developmental delay with variably impaired intellectual development, speech and language delay, and behavioral abnormalities, such as autism or hyperactivity that has material basis in heterozygous mutation in the BICRA gene on chromosome 19q13.33.

Associated genes (1):
- Bicra (BRD4 interacting chromatin remodeling complex associated protein): implicated via orthology, IEA based on BICRA (Hsa)

Identifier: DOID:0112370
Synonyms: BICRA-RELATED CONDITION; CSS12
Parent terms: is a Coffin-Siris syndrome
